# RALY

Organism: Homo sapiens
Source: miEAA, NPInter mature

microRNAs (23):
- hsa-miR-154-3p
- hsa-miR-196b-3p
- hsa-miR-382-5p
- hsa-miR-542-3p
- hsa-miR-491-3p
- hsa-miR-4500
- hsa-miR-548u
- hsa-miR-615-3p
- hsa-miR-4298
- hsa-miR-19a-3p
- hsa-miR-376a-3p
- hsa-miR-150-3p
- hsa-miR-2052
- hsa-miR-4458
- hsa-miR-1276
- hsa-miR-3199
- hsa-miR-514a-3p
- hsa-miR-423-3p
- hsa-miR-514b-3p
- hsa-miR-3184-3p
- hsa-miR-423-5p
- hsa-miR-487a-3p
- hsa-miR-376b-3p
